GO term: serine-type carboxypeptidase activity
Species: Candida albicans SC5314
Database: Gene Ontology annotations
Description: Catalysis of the hydrolysis of a single C-terminal amino acid residue from the C-terminus of a polypeptide chain by a catalytic mechanism that involves a catalytic triad consisting of a serine nucleophile that is activated by a proton relay involving an acidic residue (e.g. aspartate or glutamate) and a basic residue (usually histidine).
Identifier: GO:0004185
Synonyms: serine carboxypeptidase activity
Parent terms: is a carboxypeptidase activity; is a serine-type exopeptidase activity
Aspect: molecular function
Evidence codes: IBA biological aspect of ancestor; IEA electronic annotation

Genes annotated directly (4):
- CPY1 (carboxypeptidase C): enables, IBA
- PRC3 (carboxypeptidase C): enables, IBA
- KEX1: enables, IBA
- PRC2 (Prc2p): enables, IEA; IBA
